# abnormal sperm fibrous sheath morphology

Organism: Mus musculus
Source: Mouse Genome Informatics, Mammalian Phenotype annotations of single-gene genotypes

any structural anomaly of the unique cytoskeletal component in the principal-piece segment of the sperm flagellum which surrounds the axoneme and outer dense fibers and contains two longitudinal columns that are connected by closely organized semicircular transverse ribs; the fibrous sheath is believed to regulate the degree of flexibility, flagellar motion and shape of the flagellar beat during the lifespan of a sperm cell

Genes whose perturbation gives this phenotype (30):
- Agbl5 (ATP/GTP binding protein-like 5): Agbl5<tm1.2Ics>/Agbl5<tm1.2Ics> PMID:30635446
- Akap4 (A kinase anchor protein 4): Akap4<em1Bbw>/Y PMID:38050179
- Arl2bp (ADP-ribosylation factor-like 2 binding protein): Arl2bp<em1Visu>/Arl2bp<em1Visu> PMID:31425546
- Cabyr (calcium binding tyrosine phosphorylation regulated): Cabyr<em1Osb>/Cabyr<em1Osb> PMID:27802166
- Ccdc183 (coiled-coil domain containing 183): Ccdc183<em1Osb>/Ccdc183<em1Osb> PMID:37882665
- Ccdc38 (coiled-coil domain containing 38): Ccdc38<em1Cya>/Ccdc38<em1Cya> PMID:35587122
- Cfap119 (cilia and flagella associated protein 119): Cfap119<em1Gaof>/Cfap119<em1Gaof> PMID:37601242
- Cfap44 (cilia and flagella associated protein 44): Cfap44<em1Pfr>/Cfap44<em1Pfr> PMID:29449551
- Cfap47 (cilia and flagella associated protein 47): Cfap47<em1Fzh>/Y PMID:33472045
- Cfap69 (cilia and flagella associated protein 69): Cfap69<tm1b(KOMP)Wtsi>/Cfap69<tm1b(KOMP)Wtsi> PMID:29606301
- Ct55 (cancer/testis antigen 55): Ct55<em2Xdzg>/Y PMID:36481789
- Dnah2 (dynein, axonemal, heavy chain 2): Dnah2<em1(IMPC)Tcp>/Dnah2<em1(IMPC)Tcp> PMID:33968937
- Dnah8 (dynein, axonemal, heavy chain 8): Dnah8<em1Osb>/Dnah8<em1Osb> PMID:32619401
- Dnali1 (dynein, axonemal, light intermediate polypeptide 1): Dnali1<em1Yxc>/Dnali1<em1Yxc> PMID:36792588
- Dynlt2b (dynein light chain Tctex-type 2B): Dynlt2b<em1Ktmr>/Dynlt2b<em1Ktmr> PMID:39827215
- Eno4 (enolase 4): Eno4<Gt(RRF299)Byg>/Eno4<Gt(RRF299)Byg> PMID:23446454
- Fbxo24 (F-box protein 24): Fbxo24<em1Syu>/Fbxo24<em1Syu> PMID:38470475
- Irgc (immunity related GTPase cinema): Irgc<em1Osb>/Irgc<em1Osb> PMID:35618043
- Lztfl1 (leucine zipper transcription factor-like 1): Lztfl1<tm1e(KOMP)Wtsi>/Lztfl1<tm1e(KOMP)Wtsi> PMID:34023333
- Neurl1a (neuralized E3 ubiquitin protein ligase 1A): Neurl1a<tm1Led>/Neurl1a<tm1Led> PMID:11585928
- Ppp1cc (protein phosphatase 1 catalytic subunit gamma): Ppp1cc<tm1Var>/Ppp1cc<tm1Var> PMID:17301292
- repro2: repro2/repro2 PMID:16920728
- Rsph6a (radial spoke head 6 homolog A (Chlamydomonas)): Rsph6a<em1Osb>/Rsph6a<em1Osb> PMID:30185526
- Septin4 (septin 4): Septin4<tm1Ksh>/Septin4<tm1Ksh> PMID:15737930; Septin4<tm1Hs>/Septin4<tm1Hs> PMID:15737931
- Spag6l (sperm associated antigen 6-like): Spag6l<tm1Jfs>/Spag6l<tm1Jfs> PMID:12167721
- Spef2 (sperm flagellar 2): Spef2<bgh>/Spef2<bgh> PMID:21715716
- Tekt4 (tektin 4): Tekt4<tm1Zuk>/Tekt4<tm1Zuk> PMID:17244819
- Tmem232 (transmembrane protein 232): Tmem232<em1Shliu>/Tmem232<em1Shliu> PMID:37371084
- Ttll9 (tubulin tyrosine ligase-like family, member 9): Ttll9<tm1Seto>/Ttll9<tm1Seto> PMID:27257088
- Ube2b (ubiquitin-conjugating enzyme E2B): Ube2b<tm1Jhjh>/Ube2b<tm1Jhjh> PMID:12784252

Further genes annotated to more specific terms (5):
- Mns1 (meiosis-specific nuclear structural protein 1)
- Lrrc46 (leucine rich repeat containing 46)
- Fsip2 (fibrous sheath-interacting protein 2)
- Spag17 (sperm associated antigen 17)
- Ccdc159 (coiled-coil domain containing 159)

Identifier: MP:0030590
Synonyms: abnormal fibrous sheath of sperm principal piece morphology; abnormal sperm flagellar fibrous sheath morphology; abnormal sperm flagellum fibrous sheath morphology; abnormal sperm principal piece fibrous sheath morphology; abnormal sperm tail fibrous sheath morphology
Parent terms: is a abnormal sperm principal piece morphology
Child terms with annotated genes: absent sperm fibrous sheath (8)
